microRNA set: OGFOD1
Species: Homo sapiens
Database: miEAA, NPInter mature

microRNAs (13):
hsa-miR-615-3p, hsa-miR-143-3p, hsa-miR-6088, hsa-miR-4770, hsa-miR-106b-3p, hsa-miR-760, hsa-miR-6884-5p, hsa-miR-526b-3p, hsa-miR-93-3p, hsa-miR-20b-3p, hsa-miR-519d-3p, hsa-miR-106a-3p, hsa-miR-485-3p
